Relations of Homo sapiens HMG20A in MSigDB transcription factor motif sets, through Pathway Commons

HMG20A has its expression controlled by ELK1; ETS1; GABPB1; MAZ; NR1H4; PITX2; SP1.